Disease: nuclear type mitochondrial complex I deficiency
Species: Xenopus laevis
Database: Alliance of Genome Resources disease annotations
Description: A mitochondrial complex I deficiency that has material basis in mutation in a gene in the nuclear genome.
Identifier: DOID:0112065
Synonyms: MC1DN
Parent terms: is a mitochondrial complex I deficiency
Child terms with annotated genes: nuclear type mitochondrial complex I deficiency 6 (2); nuclear type mitochondrial complex I deficiency 25 (2); nuclear type mitochondrial complex I deficiency 5 (2); nuclear type mitochondrial complex I deficiency 22 (2); nuclear type mitochondrial complex I deficiency 18 (1); nuclear type mitochondrial complex I deficiency 20 (1); nuclear type mitochondrial complex I deficiency 9 (2); nuclear type mitochondrial complex I deficiency 1 (2); nuclear type mitochondrial complex I deficiency 10 (1); nuclear type mitochondrial complex I deficiency 13 (1); nuclear type mitochondrial complex I deficiency 15 (1); nuclear type mitochondrial complex I deficiency 17 (2); nuclear type mitochondrial complex I deficiency 24 (2); nuclear type mitochondrial complex I deficiency 32 (2); nuclear type mitochondrial complex I deficiency 8 (2); nuclear type mitochondrial complex I deficiency 4 (1); nuclear type mitochondrial complex I deficiency 2 (1); nuclear type mitochondrial complex I deficiency 19 (2); nuclear type mitochondrial complex I deficiency 26 (1); nuclear type mitochondrial complex I deficiency 23 (1); nuclear type mitochondrial complex I deficiency 21 (1); nuclear type mitochondrial complex I deficiency 11 (1); nuclear type mitochondrial complex I deficiency 27 (1); nuclear type mitochondrial complex I deficiency 7 (1); nuclear type mitochondrial complex I deficiency 3 (2); nuclear type mitochondrial complex I deficiency 14 (2); nuclear type mitochondrial complex I deficiency 28 (1); nuclear type mitochondrial complex I deficiency 16 (1); nuclear type mitochondrial complex I deficiency 33 (2); nuclear type mitochondrial complex I deficiency 12 (2); nuclear type mitochondrial complex I deficiency 35 (2)
Evidence codes: IEA electronic annotation

Associated genes (5):
- ndufb7.S (NADH:ubiquinone oxidoreductase subunit B7 S homeolog): implicated via orthology, IEA based on NDUFB7 (Hsa)
- ndufc2.S (NADH:ubiquinone oxidoreductase subunit C2 S homeolog): implicated via orthology, IEA based on NDUFC2 (Hsa)
- ndufa8.S (NADH:ubiquinone oxidoreductase subunit A8 S homeolog): implicated via orthology, IEA based on NDUFA8 (Hsa)
- ndufb7.L (NADH:ubiquinone oxidoreductase subunit B7 L homeolog): implicated via orthology, IEA based on NDUFB7 (Hsa)
- ndufa8.L (NADH:ubiquinone oxidoreductase subunit A8 L homeolog): implicated via orthology, IEA based on NDUFA8 (Hsa)

Further genes annotated to more specific terms (47):
- ndufs7.S (NADH:ubiquinone oxidoreductase core subunit S7 S homeolog)
- ndufaf2.L (NADH:ubiquinone oxidoreductase complex assembly factor 2 L homeolog)
- ndufs1.S (NADH:ubiquinone oxidoreductase core subunit S1 S homeolog)
- acad9.S (acyl-CoA dehydrogenase family member 9 S homeolog)
- ndufb8.S (NADH:ubiquinone oxidoreductase subunit B8 S homeolog)
- ndufaf1.L (NADH:ubiquinone oxidoreductase complex assembly factor 1 L homeolog)
- ndufs2.S (NADH:ubiquinone oxidoreductase core subunit S2 S homeolog)
- ndufs8.L (NADH:ubiquinone oxidoreductase core subunit S8 L homeolog)
- ndufa13.L (NADH:ubiquinone oxidoreductase subunit A13 L homeolog)
- ndufb9.L (NADH:ubiquinone oxidoreductase subunit B9 L homeolog)
- ndufb9.S (NADH:ubiquinone oxidoreductase subunit B9 S homeolog)
- ndufaf6.L (NADH:ubiquinone oxidoreductase complex assembly factor 6 L homeolog)
- foxred1.L (FAD-dependent oxidoreductase domain containing 1 L homeolog)
- ndufaf4.L (NADH:ubiquinone oxidoreductase complex assembly factor 4 L homeolog)
- ndufb3.L (NADH:ubiquinone oxidoreductase subunit B3 L homeolog)
- ndufs2.L (NADH:ubiquinone oxidoreductase core subunit S2 L homeolog)
- ndufs4.L (NADH:ubiquinone oxidoreductase subunit S4 L homeolog)
- ndufs6.L (NADH:ubiquinone oxidoreductase subunit S6 L homeolog)
- ndufs6.S (NADH:ubiquinone oxidoreductase subunit S6 S homeolog)
- ndufa9.L (NADH:ubiquinone oxidoreductase subunit A9 L homeolog)
- ndufs3.L (NADH:ubiquinone oxidoreductase core subunit S3 L homeolog)
- ndufb8.L (NADH:ubiquinone oxidoreductase subunit B8 L homeolog)
- ndufa2.L (NADH:ubiquinone oxidoreductase subunit A2 L homeolog)
- ndufb10.S (NADH:ubiquinone oxidoreductase subunit B10 S homeolog)
- foxred1.S (FAD-dependent oxidoreductase domain containing 1 S homeolog)
- ndufa1.S (NADH:ubiquinone oxidoreductase subunit A1 S homeolog)
- nubpl.L (nucleotide binding protein-like L homeolog)
- ndufa11.L (NADH:ubiquinone oxidoreductase subunit A11 L homeolog)
- ndufa12.S (NADH:ubiquinone oxidoreductase subunit A12 S homeolog)
- ndufa11.S (NADH:ubiquinone oxidoreductase subunit A11 S homeolog)
- ndufv1.L (NADH:ubiquinone oxidoreductase core subunit V1 L homeolog)
- ndufa6.L (NADH:ubiquinone oxidoreductase subunit A6 L homeolog)
- mtfmt.L (mitochondrial methionyl-tRNA formyltransferase L homeolog)
- ndufs7.L (NADH:ubiquinone oxidoreductase core subunit S7 L homeolog)
- ndufs3.S (NADH:ubiquinone oxidoreductase core subunit S3 S homeolog)
- ndufa10.S (NADH:ubiquinone oxidoreductase subunit A10 S homeolog)
- ndufb10.L (NADH:ubiquinone oxidoreductase subunit B10 L homeolog)
- ndufa1.L (NADH:ubiquinone oxidoreductase subunit A1 L homeolog)
- ndufv2.L (NADH:ubiquinone oxidoreductase core subunit V2 L homeolog)
- ndufb3.S (NADH:ubiquinone oxidoreductase subunit B3 S homeolog)
- ndufa6.S (NADH:ubiquinone oxidoreductase subunit A6 S homeolog)
- ndufa10.L (NADH:ubiquinone oxidoreductase subunit A10 L homeolog)
- ndufs4.S (NADH:ubiquinone oxidoreductase subunit S4 S homeolog)
- ndufaf3.L (NADH:ubiquinone oxidoreductase complex assembly factor 3 L homeolog)
- ndufaf5.L (NADH:ubiquinone oxidoreductase complex assembly factor 5 L homeolog)
- ndufaf6.S (NADH:ubiquinone oxidoreductase complex assembly factor 6 S homeolog)
- ndufs1.L (NADH:ubiquinone oxidoreductase core subunit S1 L homeolog)
